Organism: Nakaseomyces glabratus CBS 138
Source: Gene Ontology annotations
Aspect: biological process
Evidence codes: IEA electronic annotation

Genes annotated directly (1):
- ERG13 (hydroxymethylglutaryl-CoA synthase): acts upstream of or within, IEA

Further genes annotated to more specific terms (5):
CAGL0B02717g, CAGL0C03630g, CAGL0L00649g, CAGL0M06721g, HMG1

GO term: acetyl-CoA metabolic process
The chemical reactions and pathways involving acetyl-CoA, a derivative of coenzyme A in which the sulfhydryl group is acetylated; it is a metabolite derived from several pathways (e.g. glycolysis, fatty acid oxidation, amino-acid catabolism) and is further metabolized by the tricarboxylic acid cycle. It is a key intermediate in lipid and terpenoid biosynthesis.
Identifier: GO:0006084
Synonyms: acetyl coenzyme A metabolic process; acetyl coenzyme A metabolism; acetyl-CoA metabolism
Parent terms: is a acyl-CoA metabolic process
Child terms with annotated genes: acetyl-CoA biosynthetic process (3); isopentenyl diphosphate biosynthetic process, mevalonate pathway (2)
